CCDC91 (Homo sapiens): relations recorded in MSigDB transcription factor motif sets

CCDC91 has its expression controlled by CEBPA; CUX1; ETS2; FOXJ2; FOXM1; LEF1; MEF2A; PAX2; POU1F1; POU2F1; RUNX1; RUNX2; STAT4; ZEB1.